# nuclear type mitochondrial complex I deficiency 28

Organism: Mus musculus
Source: Alliance of Genome Resources disease annotations
Evidence codes: IEA electronic annotation

A nuclear type mitochondrial complex I deficiency that has material basis in homozygous or compound heterozygous mutation in the NDUFA13 gene on chromosome 19p13.11.

Associated genes (1):
- Ndufa13 (NADH:ubiquinone oxidoreductase subunit A13): implicated via orthology, IEA based on NDUFA13 (Hsa)

Identifier: DOID:0112095
Synonyms: MC1DN28
Parent terms: is a autosomal recessive disease; is a nuclear type mitochondrial complex I deficiency
